Set: Bd syndrome
Species: Homo sapiens
Database: Enrichr library Rare Diseases AutoRIF Gene Lists
Set type: genes associated with a disease
Resource: https://amp.pharm.mssm.edu/geneshot/

Genes (108):
TLR9 ERAP1 DAP INS IL27 HLA-DRB1 TNFAIP3 BCR CRP HNRNPA2B1 GAL TTPA IL1B PIGA ATR CCR6 CD40 CD28 IL10 CD80 MICA TLR2 ICAM1 CD44 CD4
FOXP3 HLA-C KIR3DL1 NLRP3 IL18 MSC CD86 MTHFR CCR7 LTA BAD PPL REN CD27 POLE C3 MIP IL37 FAS CIC C2 IL17A TG MEFV TNF
CCR5 SPR VEGFA CXCL12 IL6 MECP2 CD19 IL33 HLA-A RHO CD14 KIT IL2 NOS3 CD69 CCL2 PON1 TLR3 IL13 PTS AMH TGFB1 IL12RB2 IL23R STX2
MPO CCL5 TLR4 VDR STAT3 IL15 CCL4 HLA-B RETN IL12A CXCL1 RORC STAT4 HLA-E ADA KLRC4 GPI IL17C PTPN22 COIL CAD CXCR3 HP IL2RA MAL
TLR8 CXCL8 CCR1 NOD2 INA CD34 ACE CTLA4
